# Patellar Dislocation

Organism: Homo sapiens
Source: Enrichr library DisGeNET
Set type: genes associated with a disease
Resource: https://www.disgenet.org

Genes (12):
BPNT2, CANT1, CREBBP, EBP, EP300, FBN2, GDF5, KAT6B, LMX1B, RBM8A, TBX4, XYLT1
